Organism: Aspergillus nidulans FGSC A4
Source: Gene Ontology annotations
Aspect: cellular component
Evidence codes: IBA biological aspect of ancestor; IDA direct assay; IEA electronic annotation; ISO sequence orthology; ISS sequence or structural similarity

Genes annotated directly (23):
- ANIA_04462 (pyruvate carboxylase pycA): is active in, IBA | located in, IDA PMID:6345155
- ANIA_01202 (protein ndxA): is active in, IBA | located in, IDA PMID:22801369
- cmkA: located in, IDA PMID:24599037
- leu2A (3-isopropylmalate dehydrogenase LEU2): is active in, IBA; IEA | located in, IEA
- ANIA_07711 (ADP-ribose diphosphatase): is active in, IBA | located in, IDA PMID:22801369
- bud32 (serine/threonine protein kinase BUD32): is active in, IBA | located in, IDA PMID:23104571
- tor (phosphatidylinositol kinase-related protein kinase torA): located in, IDA PMID:24599037
- aspE (septin): is active in, IBA | located in, IDA PMID:24664283
- ANIA_05815 (aurora family serine/threonine-protein kinase): located in, IDA PMID:24599037
- ANIA_07451 (glutamate dehydrogenase (NAD(+))): located in, IDA PMID:6345155
- ANIA_06363 (protein kinase RIO1): is active in, IBA | located in, IDA PMID:24599037
- ANIA_05705 (GOLPH3/VPS74 family protein): is active in, IBA; IEA | located in, IEA
- pex19 (putative peroxisomal membrane protein receptor Pex19): located in, ISO PMID:16978390
- ANIA_09090 (RNA-binding protein rrmA): is active in, IBA | located in, IDA PMID:23841692
- glr1 (glutathione-disulfide reductase glrA): is active in, IBA | located in, IDA PMID:19171936
- ANIA_10741 (putative cyclin-dependent protein kinase complex component): located in, IDA PMID:23104571
- gdhA: is active in, IBA | located in, IDA PMID:6345155
- ipnA: located in, IEA | is active in, ISS
- sepH: is active in, IBA | located in, IDA PMID:24599037
- ANIA_05529 (serine/threonine protein kinase CBK1): located in, IDA PMID:24599037
- ANIA_02731 (type I HSP40 co-chaperone YDJ1): is active in, IBA; IEA | located in, IEA
- ANIA_00699 (cyclin-dependent serine/threonine-protein kinase cak1): is active in, IBA | located in, IDA PMID:24599037
- bck1 (protein bckA): located in, IDA PMID:24599037

Genes annotated directly: located in, IEA (112):
acvA, AN1270, AN3055, AN4259, AN5954, ANIA_00063, ANIA_00167, ANIA_00306, ANIA_00381, ANIA_00450, ANIA_00802, ANIA_00806, ANIA_00906, ANIA_00978, ANIA_01038, ANIA_01209, ANIA_01341, ANIA_01344, ANIA_01711, ANIA_01751, ANIA_01776, ANIA_01802, ANIA_01973, ANIA_02007, ANIA_02063,
ANIA_02224, ANIA_02244, ANIA_02682, ANIA_02736, ANIA_02992, ANIA_03013, ANIA_03015, ANIA_03096, ANIA_03136, ANIA_03156, ANIA_03594, ANIA_03642, ANIA_03643, ANIA_03821, ANIA_03943, ANIA_04014, ANIA_04015, ANIA_04080, ANIA_04207, ANIA_04463, ANIA_04470, ANIA_04492, ANIA_04502, ANIA_04537, ANIA_04793,
ANIA_04951, ANIA_05014, ANIA_05710, ANIA_05721, ANIA_05912, ANIA_06067, ANIA_06289, ANIA_06531, ANIA_06533, ANIA_06544, ANIA_06546, ANIA_06598, ANIA_06864, ANIA_07350, ANIA_07602, ANIA_07993, ANIA_08064, ANIA_08232, ANIA_08874, ANIA_09356, ANIA_09402, ANIA_10068, ANIA_10081, ANIA_10139, ANIA_10178,
ANIA_10182, ANIA_10459, ANIA_10769, ANIA_10839, ANIA_11500, asf1, atg4, bbp, cia1, cnxG, dop1, fes1, gatA, gcnE, hcr1, hem13, hxnT, kin28, luA, mvp1, nip1, pfy1, prt1, snx4, snx41,
stcN, swoH, thiA, tif1, tif34, tif35, tma22, uba4, ubaA, vps10, vts1, yth1

Genes annotated directly: is active in, IBA (377):
acoB, ade1, ade13, akr1, AN0641, AN10230, AN10233, AN5812, AN8748, AN8861, ANIA_00009, ANIA_00034, ANIA_00046, ANIA_00050, ANIA_00056, ANIA_00120, ANIA_00124, ANIA_00134, ANIA_00158, ANIA_00200, ANIA_00216, ANIA_00242, ANIA_00270, ANIA_00285, ANIA_00351,
ANIA_00377, ANIA_00592, ANIA_00675, ANIA_00687, ANIA_00690, ANIA_00705, ANIA_00774, ANIA_00775, ANIA_00858, ANIA_00865, ANIA_00942, ANIA_01030, ANIA_01089, ANIA_01100, ANIA_01115, ANIA_01162, ANIA_01197, ANIA_01222, ANIA_01256, ANIA_01263, ANIA_01283, ANIA_01288, ANIA_01312, ANIA_01375, ANIA_01380,
ANIA_01390, ANIA_01403, ANIA_01408, ANIA_01430, ANIA_01485, ANIA_01545, ANIA_01563, ANIA_01639, ANIA_01661, ANIA_01669, ANIA_01675, ANIA_01679, ANIA_01715, ANIA_01741, ANIA_01752, ANIA_01782, ANIA_01875, ANIA_01890, ANIA_01908, ANIA_01938, ANIA_01975, ANIA_02042, ANIA_02111, ANIA_02118, ANIA_02164,
ANIA_02180, ANIA_02250, ANIA_02262, ANIA_02263, ANIA_02267, ANIA_02272, ANIA_02304, ANIA_02325, ANIA_02393, ANIA_02417, ANIA_02436, ANIA_02482, ANIA_02507, ANIA_02508, ANIA_02515, ANIA_02583, ANIA_02638, ANIA_02666, ANIA_02793, ANIA_02801, ANIA_02877, ANIA_02951, ANIA_02961, ANIA_02998, ANIA_03054,
ANIA_03063, ANIA_03147, ANIA_03171, ANIA_03302, ANIA_03339, ANIA_03424, ANIA_03449, ANIA_03452, ANIA_03493, ANIA_03545, ANIA_03601, ANIA_03634, ANIA_03678, ANIA_03686, ANIA_03700, ANIA_03711, ANIA_03716, ANIA_03724, ANIA_03764, ANIA_03778, ANIA_03807, ANIA_03840, ANIA_03954, ANIA_03964, ANIA_03972,
ANIA_03973, ANIA_03995, ANIA_04053, ANIA_04085, ANIA_04114, ANIA_04125, ANIA_04255, ANIA_04336, ANIA_04384, ANIA_04401, ANIA_04443, ANIA_04536, ANIA_04598, ANIA_04616, ANIA_04620, ANIA_04717, ANIA_04727, ANIA_04758, ANIA_04829, ANIA_04957, ANIA_05030, ANIA_05031, ANIA_05109, ANIA_05125, ANIA_05144,
ANIA_05185, ANIA_05186, ANIA_05199, ANIA_05300, ANIA_05426, ANIA_05441, ANIA_05447, ANIA_05451, ANIA_05453, ANIA_05484, ANIA_05534, ANIA_05543, ANIA_05602, ANIA_05630, ANIA_05631, ANIA_05652, ANIA_05731, ANIA_05797, ANIA_05814, ANIA_05817, ANIA_05838, ANIA_05883, ANIA_05895, ANIA_05920, ANIA_05980,
ANIA_05986, ANIA_06006, ANIA_06013, ANIA_06037, ANIA_06048, ANIA_06140, ANIA_06164, ANIA_06211, ANIA_06228, ANIA_06330, ANIA_06337, ANIA_06490, ANIA_06499, ANIA_06515, ANIA_06532, ANIA_06548, ANIA_06568, ANIA_06591, ANIA_06602, ANIA_06604, ANIA_06611, ANIA_06723, ANIA_06792, ANIA_06815, ANIA_06835,
ANIA_06922, ANIA_07028, ANIA_07040, ANIA_07278, ANIA_07321, ANIA_07340, ANIA_07422, ANIA_07501, ANIA_07564, ANIA_07568, ANIA_07588, ANIA_07630, ANIA_07632, ANIA_07642, ANIA_07663, ANIA_07668, ANIA_07708, ANIA_07736, ANIA_07741, ANIA_07792, ANIA_07925, ANIA_07934, ANIA_07954, ANIA_07995, ANIA_08036,
ANIA_08044, ANIA_08109, ANIA_08181, ANIA_08215, ANIA_08222, ANIA_08224, ANIA_08246, ANIA_08268, ANIA_08330, ANIA_08396, ANIA_08551, ANIA_08552, ANIA_08571, ANIA_08593, ANIA_08630, ANIA_08709, ANIA_08754, ANIA_08779, ANIA_08809, ANIA_08822, ANIA_08853, ANIA_08859, ANIA_08867, ANIA_08899, ANIA_08935,
ANIA_08975, ANIA_09012, ANIA_09038, ANIA_09063, ANIA_09080, ANIA_09086, ANIA_09094, ANIA_09105, ANIA_09116, ANIA_09123, ANIA_09151, ANIA_09157, ANIA_09317, ANIA_09338, ANIA_09446, ANIA_09481, ANIA_10034, ANIA_10129, ANIA_10215, ANIA_10223, ANIA_10249, ANIA_10284, ANIA_10324, ANIA_10399, ANIA_10411,
ANIA_10455, ANIA_10472, ANIA_10499, ANIA_10551, ANIA_10583, ANIA_10668, ANIA_10672, ANIA_10734, ANIA_10762, ANIA_10766, ANIA_10780, ANIA_10805, ANIA_10824, ANIA_10844, ANIA_10882, ANIA_10903, ANIA_10909, ANIA_11030, ANIA_11062, ANIA_11146, ANIA_11151, ANIA_11227, apyA, aspA, atg13,
awh11, catA, catB, cdc48, cfd1, cipB, cpcB, cpcC, cprA, creB, creD, dph4, dps1, egd1, erdS, erg12, erg20, facA, fbp1, fpaI, gcy1, gldB, glpV, gpdA, gsdA,
hsp70, hsp88, hsp90, hxkA, katG, manA, ncs2, orsB, orsE, pab1, palF, pdcA, pex1, pex20, pex6, pgkA, pgmB, pin1, pkaR, png1, pphA, ppt1, pre1, pre2, pre3,
pre4, pre9, prs3, pup1, pup3, pyrABCN, pyrG, pyroA, rho2, rhoA, rhoC, rps1, sec53, sfh5, ssdA, tif32, tif6, tktA, trm82, trr1, TRX1, ubp16, ubx1, wos2, xdhA,
xkiA, xyrA

Genes annotated directly: is active in, IEA (8):
cef1, int6, ANIA_10756, hulA, AN7540, snf7, pbsA, ANIA_00874

Genes annotated directly: is active in, IBA | located in, IEA (28):
ANIA_02875, rai1, ANIA_01524, atg3, ANIA_08782, ANIA_00163, ANIA_05497, ANIA_07143, pex7, tah18, ANIA_01883, otaA, atg1, ANIA_03375, ANIA_04464, nbp35, aciA, agaA, swoF, ANIA_09437, cnxH, mvd1, acoA, gua1, rho3,
ANIA_10175, ANIA_04862, ANIA_02914

Genes annotated directly: is active in, IBA; IEA (4):
- ANIA_02733 (uroporphyrinogen decarboxylase HEM12)
- ANIA_07567 (PICOT family protein)
- ANIA_02238 (putative DnaJ domain protein Psi)
- pkaA

Further genes annotated to more specific terms (91):
acpA, AN4452-2, ANIA_00262, ANIA_00278, ANIA_00433, ANIA_00445, ANIA_00465, ANIA_00570, ANIA_00843, ANIA_00907, ANIA_01013, ANIA_01122, ANIA_01166, ANIA_01228, ANIA_01282, ANIA_01851, ANIA_01904, ANIA_02000, ANIA_02149, ANIA_02275, ANIA_02301, ANIA_02734, ANIA_02918, ANIA_02980, ANIA_03070,
ANIA_03134, ANIA_03223, ANIA_03413, ANIA_03706, ANIA_04073, ANIA_04087, ANIA_04222, ANIA_04315, ANIA_04380, ANIA_04475, ANIA_04494, ANIA_04522, ANIA_04530, ANIA_04777, ANIA_04794, ANIA_04802, ANIA_04803, ANIA_04872, ANIA_04916, ANIA_05222, ANIA_05520, ANIA_05713, ANIA_05715, ANIA_05800, ANIA_05960,
ANIA_05979, ANIA_05997, ANIA_06082, ANIA_06083, ANIA_06181, ANIA_06500, ANIA_06590, ANIA_06629, ANIA_06632, ANIA_06679, ANIA_06822, ANIA_07003, ANIA_07107, ANIA_07354, ANIA_08072, ANIA_08176, ANIA_08704, ANIA_08705, ANIA_08856, ANIA_09097, ANIA_09465, ANIA_09468, ANIA_10130, ANIA_10416, ANIA_10584,
ANIA_10681, ANIA_10740, ANIA_11411, ANIA_11419, aspf8, enoA, rpl16a, rpl17, rpL3, rpl37, rpp1, rps0, rps19, rps21, rps23, S10a

GO term: cytosol
The part of the cytoplasm that does not contain organelles but which does contain other particulate matter, such as protein complexes.
Identifier: GO:0005829
Parent terms: is a cellular anatomical structure; part of cytoplasm
Child terms with annotated genes: phosphopyruvate hydratase complex (1); chaperonin-containing T-complex (8); 6-phosphofructokinase complex (1); ribonucleoside-diphosphate reductase complex (1); 3-isopropylmalate dehydratase complex (1); cytosolic ribosome (81); TSC1-TSC2 complex (1); ER membrane insertion complex (3); Las1 complex (2); molybdopterin adenylyltransferase complex (1); sulfurtransferase complex (6)
